steroid Delta-isomerase activity
Mus musculus, Gene Ontology annotations

Catalysis of the reaction: a 3-oxo-delta(5)-steroid = a 3-oxo-delta(4)-steroid.

Identifier: GO:0004769
Synonyms: steroid D-isomerase activity
Parent terms: is a intramolecular oxidoreductase activity, transposing C=C bonds
Aspect: molecular function
Evidence codes: IBA biological aspect of ancestor; IDA direct assay; IEA electronic annotation; IGI genetic interaction; ISO sequence orthology; ISS sequence or structural similarity

Genes annotated directly (7):
- Ebp (EBP cholestenol delta-isomerase): enables, IBA; IEA; ISO
- Gsta1 (glutathione S-transferase, alpha 1 (Ya)): enables, ISS; IEA; ISO
- Gsta3 (glutathione S-transferase, alpha 3): enables, IEA; ISO
- Hsd3b1 (hydroxy-delta-5-steroid dehydrogenase, 3 beta- and steroid delta-isomerase 1): enables, IDA (occurs in endoplasmic reticulum membrane) PMID:10671188; IDA PMID:1924345; IDA (part of androgen biosynthetic process) PMID:1924345; IDA (part of glucocorticoid biosynthetic process) PMID:30018003; 4 more
- Hsd3b2 (hydroxy-delta-5-steroid dehydrogenase, 3 beta- and steroid delta-isomerase 2): enables, IEA; ISS; ISO
- Hsd3b3 (hydroxy-delta-5-steroid dehydrogenase, 3 beta- and steroid delta-isomerase 3): enables, IEA; ISO
- Hsd3b6 (hydroxy-delta-5-steroid dehydrogenase, 3 beta- and steroid delta-isomerase 6): enables, IGI with Cry1, Cry2 (part of mineralocorticoid biosynthetic process; occurs in endoplasmic reticulum membrane) PMID:20023637; IEA; ISO

Genes annotated directly: enables, ISO (5):
- Gsta2 (glutathione S-transferase, alpha 2 (Yc2))
- Gsta5 (glutathione S-transferase alpha 5)
- Hsd3b4 (hydroxy-delta-5-steroid dehydrogenase, 3 beta- and steroid delta-isomerase 4)
- Hsd3b5 (hydroxy-delta-5-steroid dehydrogenase, 3 beta- and steroid delta-isomerase 5)
- Hsd3b9 (hydroxy-delta-5-steroid dehydrogenase, 3 beta- and steroid delta-isomerase 9)
